negative regulation of RNA catabolic process
Homo sapiens, Harmonizome dataset GO Biological Process Annotations 2025

Any process that stops, prevents or reduces the frequency, rate or extent of RNA catabolic process. (Gene Ontology, GO_1902369)

Link: http://amigo.geneontology.org/amigo/term/GO:1902369
Set type: biological process
Association: gene-biological process associations from curated gene annotations
Measurement: association by literature curation

Genes (10):
- PKP1 (plakophilin 1)
- PHAX (phosphorylated adaptor for RNA export)
- QKI (QKI, KH domain containing RNA binding)
- IGF2BP2 (insulin like growth factor 2 mRNA binding protein 2)
- NAF1 (nuclear assembly factor 1 ribonucleoprotein)
- FXR1 (FMR1 autosomal homolog 1)
- ZCCHC17 (zinc finger CCHC-type containing 17)
- PKP3 (plakophilin 3)
- TENT2 (terminal nucleotidyltransferase 2)
- NRDE2 (NRDE-2, necessary for RNA interference, domain containing)
